secondary active sulfate transmembrane transporter activity (GO:0008271)
Homo sapiens, miEAA, GO Annotations indirect mature

microRNAs (19):
- hsa-miR-6133
- hsa-miR-3150b-3p
- hsa-miR-6758-5p
- hsa-miR-4739
- hsa-miR-4784
- hsa-miR-7106-5p
- hsa-miR-15a-5p
- hsa-miR-765
- hsa-miR-4510
- hsa-miR-484
- hsa-miR-6129
- hsa-miR-139-3p
- hsa-miR-6127
- hsa-miR-1321
- hsa-miR-6130
- hsa-miR-133a-3p
- hsa-miR-4756-5p
- hsa-miR-6873-5p
- hsa-miR-6856-5p
